Relations of Homo sapiens STEAP2 in MSigDB transcription factor motif sets, through Pathway Commons

STEAP2 has its expression controlled by CEBPB; CUX1; ESR1; ESRRA; HNF4A; LEF1; POU3F2; RORA.